Organism: Danio rerio
Source: FishEnrichr library Phenotype GeneRIF
Set type: genes linked to the term through PubMed papers that mention both

Genes (9):
lingo1b inab ppp1r12a ihhb foxc1a kif11 appb ccndx gle1

Set: spinal cord motor neuron differentiation
